Organism: Homo sapiens
Source: DisGeNET, all sources
Class: Neoplastic Process

Score 0.3 or more (93):
TP53 CDKN2B IDH1 PTEN NBN ATM BRAF CDKN2A SPP1 NF1 HRAS ACVR1 EGFR PHLDB1 RTEL1 CCDC26 ATRX BMI1 CHI3L1 ERBB2 FGF2 GDNF H3-3A MDM2 MGMT
PIK3CA PTGS2 TERT TNF XRCC1 TNFSF10 GSTP1 PLK1 RAF1 ROS1 SLC5A5 HLA-C KLF6 STMN1 TFRC TOP2A POT1 FBXW7 CLCN3 FGFR1 MDK NTRK1 CAT HLA-A SOD1
XBP1 CIC ALK APC ATP1B2 CDKN2C HLA-B MSH2 MYB PIK3R1 PPM1D FUBP1 HMGN5 APOD ATR CLCN2 DMBT1 FTH1 NTRK3 PMS2 H3C2 BRCA2 CLCN5 CCR4 CTSB
DMXL1 GJA1 TNC IFNG IL12A IL12B MET MMP2 MYBL1 MYLK NTRK2 QKI STAG2 FAM107A PSD3 SUZ12 TRIM29 XAF1

Score 0.1 to 0.3 (180):
AKT2, BCAN, ANGPT2, BIRC5, HMGB1, BAD, CAV1, SPHK1, CSF1, EPOR, CXCR3, LGALS3, MKI67, SIRT2, CD80, IL7, ST6GAL1, YEATS4, AREG, F2, SH3GL1, BDKRB2, CAV2, MDM4, PCMT1,
SLC6A3, ATG7, LRIG1, CDKN2B-AS1, RAB27A, ETFA, CHEK2, VTI1A, GLI3, AKAP6, AKT3, TREH, STK38L, SMYD3, STN1, MAML2, ACTB, PARP1, AKT1, FAS, AQP4, CCND1, BCL2, BDNF, TSPO,
CASP3, CASP8, CCK, CD44, CDK2, CDK4, MAPK14, CTNNB1, DBT, DNMT1, E2F1, EGF, EPHB2, ERCC1, ERCC2, EZH2, F3, FOXM1, MTOR, GFAP, GLI1, GOLGA3, H3-3B, HGF, HIF1A,
IDH2, IFNB1, IGF1, IGFBP2, IL1B, IL2, IL4, IL4R, IL6, CXCL8, IL10, IL13, IL13RA2, KDR, LRP5, MCL1, MMP9, MMP14, ABCC1, MT-CO2, MYC, NFE2L2, NOTCH1, SERPINE1, PCNA,
PDGFRA, ABCB1, PIK3CB, PIK3CD, PIK3CG, PKM, PLAU, POLR2A, POU5F1, MAPK1, MAPK3, MAPK8, MAP2K7, PTK2, PTN, PVT1, RAC1, CXCL12, SOX2, SOX9, SPARC, STAT3, ZEB1, TGFB1, TGFB2,
TRAF5, VEGFA, XRCC3, ZBTB16, CXCR4, NRP1, PROM1, LGI1, ABCG2, OLIG2, YAP1, NES, SHANK2, TBC1D9, SIRT1, SLC35A3, SLC16A8, ACOT11, DKK3, HPGDS, CD274, SLC25A24, TNFRSF12A, GDE1, HEATR3,
KIF26B, RAVER2, MEG3, POLR3B, GOLPH3, LRRC4, RHBDF1, LMF1, LRRC31, PPP1R2C, MTDH, GSC, NEAT1, MALAT1, C2orf80, MIR145, MIR155, MIR182, MIR21, MIR221, MIR34A, POU5F1P3, POU5F1P4, HOTAIR, RTEL1-TNFRSF6B,
MIR4300HG, RNU6-1318P, MTCO2P12, LOC110806263, H3P10

Score below 0.1, mostly text-mined (2824):
BAX, CDK6, CDKN1A, CDKN1B, CRK, CSF2, EPHA2, GSTT1, HSPB1, NFKB1, VIM, HMGA2, IL24, MIR107, MIR126, MIR200B, MIR205, MIR146B, COMMD3-BMI1, JAG1, FASLG, EFEMP1, FLT1, GABPA, HSPA5,
LGALS1, NOTCH2, PAX3, PDGFA, PDGFRB, PPARG, PSMD9, PTPN11, CCL2, AIMP2, GRAP2, AHSA1, RNF19A, POLDIP2, SETD2, TMED7, SALL4, HOXA11-AS, TICAM2, MIR10B, MIR139, MIR203A, CRNDE, UCA1, TMED7-TICAM2,
CASP9, CTSL, FGFR3, FOXO1, FOXO3, FN1, GLB1, HSPB2, IFI27, IGF2, CCN1, IL1A, NGF, ROCK1, S100B, SDC1, THBS1, TWIST1, BECN1, HSPB3, ZNRD2, PDPN, POSTN, DCTN6, HPSE,
ATF5, SMUG1, COL18A1, SLCO6A1, CASC2, GSTK1, MIR130B, MIR132, MIR137, MIR200A, MIR29A, H3P23, ANXA5, XIAP, BMP4, BSG, CDC42, CREB1, HSPA4, IGF1R, SMAD2, PDGFB, PECAM1, PRKCA, SP1,
STAT1, TCF4, TEK, TIMP2, VDR, WNT5A, FZD7, AURKB, PTTG1, KLF4, SLIT2, ZEB2, ING4, TLR9, PBK, ACKR3, TIGAR, GAS5, FOXD2-AS1, CYTOR, MIR106A, MIR122, MIR140, MIR15B, MIR183,
MIR184, MIR195, XRCC6P5, MIR675, AHR, ALB, AQP1, AXL, CCNE1, CD34, CDK1, SEPTIN7, VCAN, DCN, DSC3, EGR1, EPO, ERCC4, ETS1, FABP7, PTK2B, FGF13, GAS1, GLI2, MSH6,
HDGF, ICAM1, ILK, CXCL10, ITGAV, LDHA, KMT2A, MSH3, MTHFR, NUCLEOLIN, NGFR, NOS2, OSM, PRDX1, PEG3, PGAM1, PLG, PRKAA1, PRKAA2, PRKCB, PRKDC, PTBP1, PTPRZ1, RELA, SLC2A1,
SNAI1, SRPK1, SYT1, ADAM17, TAFAZZIN, TF, TGM2, TLR4, XRCC4, ZFP36, TFPI2, CD163, GDF15, LRIG2, HDAC6, NDRG1, SPINT2, KHDRBS1, LILRB1, GLIPR1, KLRK1, DICER1, WWTR1, FOXP1, FOXP3,
NLGN3, GFOD3P, GORASP1, WNK1, WLS, BCL2L12, BEX2, HAVCR2, ZEB1-AS1, MIR141, MIR142, MIR146A, MIR185, MIR186, MIR19A, MIR20A, MIR204, MIR210, MIR214, MIR222, MIR23B, MIR30A, MIR320A, MIR93, MIR98,
MIR326, MIR338, MIR342, MIR451A, MIR497, KLRC4-KLRK1, ASIC2, APEX1, APRT, CD70, CDC25A, CCN2, CTLA4, CUX1, CX3CR1, DACH1, DCX, TIMM8A, DHCR24, E2F3, ECT2, EPAS1, ESR1, ESR2, FOXD1,
FLT3LG, FOLH1, FRK, H2AX, HDAC1, HLA-DRB1, HSP90AA1, IFNA1, IFNA13, IL17A, ITGA3, ITGA5, ITGB1, JAK2, KNG1, KRAS, LRP1, MARCKS, MECP2, MFAP1, MMP3, NEDD4, NFATC2, NOTCH3, SLC67A1,
PAX6, PBX3, PCBP2, PDCD1, PRKAB1, PRKCI, PVR, RAD51, RB1, ROBO1, S100A1, S100A4, SATB1, SHH, SNAI2, SMARCA4, SOAT1, SST, TAC1, TCF3, TCF7L2, TERC, TGFA, TIMP1, TLR2,
CLDN5, TRAF6, VHL, XIST, RECK, LGR5, ABCC3, RIPK1, ADAM9, FADD, TNFRSF10B, MSC, HDAC4, GAB2, ABCB6, TRIM28, PRMT5, TACC3, UBD, CXCR6, PPP1R13L, PSIP1, RASSF1, ZHX2, ANGPTL2,
BRD4, SNHG1, SND1, NOB1, G0S2, EGFL7, SIRT6, WWOX, AJAP1, CHPT1, SLC12A9, AICDA, NDRG2, CPEB1, MARCKSL1, DHDDS, SESN2, PRRT2, PDIK1L, MIR106B, MIR10A, MIR125A, MIR134, MIR136, MIR149,
MIR152, MIR211, MIR215, MIR23A, MIR27A, ZFAS1, MIR133B, MIR373, MIR375, MIR377, MIR424, MIR9-2HG, MIR584, MIR92B, MAGED4, SNHG16, SERPINA3, ADCYAP1R1, ANGPT1, ANXA2, RND3, ASL, ATP1A1, BNIP3, BRCA1,
KLF9, BTK, CALR, CAPG, RUNX2, RUNX1, SERPINH1, CCND2, CD68, CD151, CDH1, CEACAM5, CEBPB, CFL1, COX8A, CPE, CPOX, CRP, CSF1R, CYP1A1, CYP2B6, CYP19A1, DOCK1, DPP4, ATN1,
DUSP2, E2F2, ELAVL1, CTTN, EPHB4, ERBB3, ERN1, FAT1, FGFR2, FOXC1, FOS, FPR1, GAPDH, GBP1, GLS, NR3C1, GRM3, GSK3B, GSTM1, GSTM3, GTF2H1, HCLS1, NRG1, HK2, FOXA1,
HP, HES1, HSPA1A, HSPA1B, IGFBP6, IKBKB, IL2RB, IL13RA1, TNFRSF9, ING1, ISG20, KIT, L1CAM, RPSA, LCN2, LIF, LIG4, LOX, SMAD4, MAOB, MAP2, CD46, MLH1, MMP1, MMP7,
MRC1, MSI1, MTAP, MYH2, NEDD9, NELL1, NEFL, NEK2, NF2, NOS1, NRAS, YBX1, P2RX7, PDK1, SERPINF1, CDK14, PLP2, PTHLH, PTPN1, RBL2, UPF1, RFX1, RSU1, S100A9, CCL5,
CCL22, SDCBP, SFRP1, ITSN1, SIX1, FSCN1, SSTR4, STAT5B, STAT6, AURKA, STK11, TAT, CNTN2, TFAM, TFAP2A, TGFBI, THY1, TNFRSF1B, TP73, TTC4, TNFRSF4, TXN, EZR, TRPV1, VWF,
WNT1, WT1, BTG2, FOSL1, SLC7A5, AXIN2, BRAP, KHSRP, PSMG1, TNFRSF10C, IL18R1, IQGAP1, HDAC3, PER2, SQSTM1, BCL10, PDCD5, COX5A, KIF23, CLOCK, IKBKE, HDAC9, MELK, PTPRU, ACTR2,
NAMPT, EBI3, SPRY2, PAK4, SEMA3A, MCRS1, CIB1, IGF2BP3, RALBP1, UBE2C, TRIM31, WIF1, MMRN1, DKK1, SASH1, SIRT3, CBX7, NUP62, SLC7A11, SIGLEC7, AGO2, PDCD4, DLL1, RGCC, EEF2K,
NOP53, IL22, DCTN4, ADA2, ADAM22, ROBO4, TET2, TRPM7, TUG1, CEP55, LARP6, TNFRSF19, SLC2A4RG, PDXP, DANCR, MARK4, NGB, MIIP, ADGRL4, NANOG, TET1, CPEB4, CD276, MAGED4B, WNT3A,
PYGO2, RBM45, FOXK1, TINCR, LINC00174, IRGM, LINC01194, MIRLET7B, MIR130A, MIR148A, MIR150, MIR15A, MIR188, MIR200C, MIR206, MIR219A1, MIR223, MIR224, MIR26B, MIR31, MIR324, MIR335, MIR374A, MIR378A, MIR381,
MIR382, MIR383, MIR423, MIR429, MIR410, MIR485, MIR489, MIR490, MIR491, MIR494, MIR181D, MIR524, MIR504, SNHG20, MIR599, MIR613, MIR622, MIR661, MIR216B, SNHG18, OCLN, SPRY4-IT1, PTCSC3, NAT2, ACAT1,
ACTL6A, ADARB1, ADM, ADRA1A, ADRA2B, ADRB2, AEBP1, ALDH1A3, AMBP, ANXA1, ANXA6, ANXA7, AQP9, ARAF, ARF6, RHOA, ASPA, ATF4, BCL2L1, BCL3, BCL6, BGN, BMP7, BRS3, KLF5,
BTF3, VPS51, CA2, CA9, DDR1, CALCR, CALD1, CALM1, CALM2, CALM3, CAMK2B, CASP1, RUNX3, CCNB1, CCNG2, CCNH, CD2, CD86, CD40, CD40LG, ADGRE5, CDC20, CDC25C, CDH2, CDH13,
CDK7, CDKN1C, CCR5, CCR6, CNR1, CNTFR, COL3A1, COL4A3, COL11A2, CP, CRYAB, CSF3, CSK, CST6, CTAG1B, CTBP1, CTSD, CYP17A1, ACE, DCT, DDX5, DECR1, DNMT3A, DUSP1, DUSP4,
DVL2, TYMP, EDNRA, EFNA1, EFNB2, EMP1, EMP2, ENG, EPHA1, EPHA3, EPHA5, ERCC5, ETV4, F2R, F2RL1, FANCD2, ACSL4, FASN, FEN1, FGF1, FKBP5, FOXG1, FLT4, FOSB, FOSL2,
FUS, FUT4, G6PD, XRCC6, GALNT2, GH1, GLO1, GLUD2, GPR42, GPX1, GRIA1, GRIN2B, GRM1, GSN, HAS2, HELLS, CFH, HFE, HIC1, HK1, HLA-E, HMMR, HMOX1, HOXA@, HOXA9,
HOXB3, HOXC6, HOXC10, HOXD9, AGFG1, HSF1, HSPA8, HSP90AA2P, HSPG2, HTC2, ID2, IGFBP1, IGFBP3, IGFBP7, RBPJ, IL2RA, IL15, IL16, IL18, IMPA1, IDO1, INSR, IRF3, IRF7, IRS1,
ITGB3, KCNA5, KCNMA1, KIF2A, LAMC2, LASP1, LGALS9, LPL, MXD1, SMAD3, SMAD7, MCM2, MEF2D, MEN1, MGP, CXCL9, MMP12, CD200, MSN, MT1E, MT1JP, MTRR, MUC1, MXI1, MYBPH,
MYCN, NFATC1, NFKBIA, NME1, NOVA1, NT5E, NTSR1, NUP98, OPA1, P4HA1, P4HB, PEBP1, PAEP, PCDH8, PCDH9, PER1, PFKFB4, PGK1, SLC25A3, PIN1, PITX1, PKD2, PLAUR, PLD1, PLOD2,
PLXNB3, POLD1, PPARA, PPIA, MAP2K1, PRNP, PROX1, PSAP, PSEN1, PSEN2, PSMB4, PTPN2, PTPN3, PTPRZ2, PTX3, PXN, RAB1A, RAB5A, RAB27B, RANBP2, RAP2A, RARB, RASGRF1, RDX, REG1A,
RELB, REST, TRIM27, SAI1, SCD, CCL8, CCL20, SDC2, SH3GL2, SHMT2, SIM2, SKP2, SLC8A2, SLC9A1, SLC12A2, SLC22A3, SMARCA1, SMN1, SMN2, SNCA, SOD3, SOX4, SOX10, SSTR2, STAT5A,
STC1, SULT2A1, SUV39H1, SYP, TCF12, TRA, TEP1, NR2F2, TGFBR2, THBS2, NR2E1, TPM3, TPT1, TRP-AGG2-6, TRPC1, TRPC6, TYMS, UBE2N, UCN, UGT1A, UGT8, UQCRFS1, USP1, VEGFC, WNT7A,
WNT7B, XPO1, XRCC5, YY1, ZAP70, ZFX, SEMA3B, USP7, MIA, MLRL, LZTR1, ULK1, ATRN, PIK3R3, AGPS, BHLHE40, DENR, MKNK1, PEA15, TRADD, MBTPS1, TNFSF12, ADAM23, CD164, TNFRSF11A,
TNFRSF10D, TNFRSF10A, TRIM24, NRP2, NR1I2, IER3, ARHGEF7, MBD2, PKD2L1, SEMA5A, SLC7A7, DIRAS3, NMI, LATS1, INA, AIFM1, LPAR2, MTA2, PIWIL1, ADGRG1, NHERF1, NTN1, TMEM59, PTGES, CXCL14,
PIEZO1, KEAP1, ELMO1, SV2A, KIF14, MVP, SCO2, HDAC5, FRAT1, SMC4, KIF20A, HIPK3, TRAP1, RNF41, MPHOSPH6, TNIP1, RACK1, NDC80, IFITM3, SEMA3C, TRIM3, IGF2BP1, CAMKK2, DLL3, POLD3,
KDM5B, MTHFD2, GJB6, FGL2, SUB1, FERMT2, SLC27A3, RIPK3, PTP4A3, KLF8, PARK7, CBX3, KDM1A, PHLPP2, PEG10, KDM6B, MPRIP, USP22, SYNM, CBX5, SRRM2, CADM1, IL17RA, CHD5, ARHGEF26,
PHF19, NOC2L, PHGDH, MYCBP, LATS2, GREM1, CACYBP, RBMS3, TMEM97, ADGRE2, DELEC1, F11R, ASCC1, NDUFA13, PHF20, ZMYND10, TRPV2, RNF138, MPC1, NLK, ACSL5, CAB39, PPIL3, DLL4, FBLIM1,
RMDN3, ZNF654, BATF3, CDCA7L, SOX6, NLRP2, URGCP, NSUN5, ARHGAP15, METTL3, POLE4, PANX2, SPHK2, RAD18, PNO1, CTNNBIP1, PAK5, GATAD2B, MIB1, ANKRD36B, POLD4, CADM3, CXCL16, IL21, HHIP,
P2RY12, MAPKAP1, MMP28, SLC52A2, SHCBP1, FER1L4, TRIM11, ARHGAP24, NUF2, ZIC4, MINDY4, HSDL2, BRMS1L, ECRG4, MAK16, ORAI1, SNHG12, TSPYL5, DIXDC1, IL33, CREB3L1, ATP23, FOXQ1, TP53INP1, EGLN3,
AZIN2, UCN3, NLRP3, MIR155HG, VASN, LRIG3, CD109, FOXR2, PIWIL4, PWAR1, GLIPR2, RDH10, MIR124-1HG, SPAAR, LGI3, SPDYA, CTAG1A, IL27, MAGI3, ADGRF1, CAVIN1, HOXA-AS2, SNHG15, LINC01139, GADL1,
MACC1, NCR3LG1, LINC01116, SNHG5, BCAR4, MIR127, MIR129-2, MIR143, MIR16-1, MIR17, MIR18A, MIR181A2, MIR181C, MIR193A, MIR25, MIR27B, MIR296, MIR301A, MIR30B, MIR30E, MIR32, MIR33A, MIR95, MIR96, MIR17HG,
MIR328, MIR340, MIR346, MIR367, MIR372, HCG11, MIR361, MIR384, MIR4435-2HG, MIR448, MIR449A, MIR363, MIR433, MIR452, MIR376B, MIR495, MIR193B, HAS2-AS1, SNHG6, MIR539, MIR421, MIR592, MIR634, MIR637, MIR638,
MIR650, OIP5-AS1, ACOD1, MIR454, MIR770, MIR876, MIR374B, MIR936, MIR940, CD24, MIR1275, MIR1231, MIR1294, MIR1236, MIR1301, MIR1908, HOTTIP, LINC00958, HOTAIRM1, PANTR1, CCAT1, MICA, BLACAT1, GHET1, GACAT3,
WSPAR, LINC02605, H3P5, H3P40, AAVS1, ABCA1, ABCA4, ACP3, ACTC1, ACTG1, ACTG2, ACTN4, ACVR1B, ACYP2, ADA, ADAM10, ADAR, ADARB2, ADCY2, ADCY8, ADCYAP1, ADK, ADORA1, ADORA2A, ADSL,
AP2A1, AGER, APLNR, AIF1, ALAD, ALDH1A1, AKR1B1, AMPD1, ANG, ANPEP, APAF1, BIRC3, APLP2, APOC2, APOE, APP, AR, ABCC6, ARCN1, ARL4D, ARHGDIA, ARL2, ARL3, BMAL1, ART1,
ASCL1, ATIC, ATP1A3, ATP7A, BAG1, ADGRB1, BCAT1, BCL2L2, BDH1, CEACAM1, PRDM1, BMPR2, ZFP36L1, BTG1, BUB1, C1QBP, SERPING1, PTTG1IP, CA11, CALCA, CALML3, CAMK2G, CAMP, CAPNS1, CASP2,
CASP6, CBL, KRIT1, CCND3, CCNF, CD247, CD8A, CD27, CD28, TNFSF8, ENTPD1, CD47, CD48, CD74, CDC25B, CDH4, CDH5, CDH11, CDH18, CDK5, CDK8, CDKN2D, CDKN3, CDX2, CEBPA,
CEBPD, CHD1, CHD4, CHEK1, CHKA, CISH, CLC, CLCN4, CLCN7, CLIC1, CLK1, CCR7, CNTF, CNTN1, COL4A1, COL9A1, COL9A2, COL9A3, COMP, COX4I1, COX5B, COX7A2, ATF2, CRH, CRHR1,
CRMP1, CRY1, CRY2, CSPG4, CST3, CTBP2, CTNND1, CTNND2, CTSK, CYC1, CYLD, CYP1B1, CYP2C9, CYP2D6, CYP2E1, CYP2J2, CYP4B1, CYP27B1, DAG1, DAO, DAXX, DBN1, DBP, DCC, DCK,
GADD45A, DDIT3, DDX6, DHX15, DES, NQO1, DIAPH1, DKC1, DNM1, DNM2, DNMT3B, DPEP1, SLC26A3, DRD5, RCAN1, DSPP, HBEGF, DVL1, DYRK1A, EDN1, EDNRB, PHC1, EEF1B2P2, EEF1G, EFNB3,
EIF4E, EIF4EBP2, SERPINB1, ELF4, ELK1, ELK4, EMP3, EMX2, EN2, ENO1, SLC29A1, EPHA4, EPHA8, EPS8, EREG, EYA4, ESRRA, MECOM, EXT1, EZH1, F10, ACSL1, ACSL3, BPTF, FAP,
FBP1, FCER1A, FCGR1A, FCGR1BP, FDXR, FECH, FGF4, FGF7, FGF9, GPC5, FHL2, FHL3, VEGFD, FKBP4, FOXL1, FOXC2, FOXD2, FLG, FLNB, FLNC, FLOT2, FMOD, FPGS, FPR2, FXN,
FTH1P3, GAST, FZD2, SLC37A4, GAB1, GAD1, GAP43, GAS6, GATA2, GATA6, GBP3, KAT2A, GJB2, GCLC, GCLM, GLDC, GLP1R, GLUD1, GLUL, GNRHR, GPC1, GPD1, GPD2, GPI, CCR10,
GRK5, GRK6, GPX4, ARHGAP35, GRM8, CXCL1, PDIA3, GSTM2, GUCY1A1, GUCY1B1, HDAC2, HEXA, HEXB, HIVEP2, HLA-DMA, HLA-DQA1, HLA-F, HLA-G, HMGB2, HMGCR, HMGA1, FOXA2, HNF4A, HNRNPA1, HNRNPC,
HNRNPF, HNRNPK, HNRNPU, HOXA3, HOXA4, HOXA5, HOXA7, HOXA10, HOXA11, HOXA13, HOXB1, HOXB7, HOXB9, HOXC4, HOXC8, HOXD4, HOXD10, HPR, HRC, HRG, PRMT1, HTR1A, HTR1E, HTR2C, HTR5A,
HTR6, HYAL1, ID1, ID4, IGFBP4, IGSF1, IL1RN, IL5, IL6ST, CXCR2, FOXK2, ILF2, ING2, INS, IRF1, ITGA2B, ITGA4, ITGAX, ITGB4, ITGB5, ITGB6, ITGB8, ITIH4, ITK, ITPKA,
JAK1, JARID2, JUN, CD82, KCNA3, KCNA10, KCNB1, KCNH1, KCNK1, KCNMB1, KHK, KIF5B, KLK2, KLC1, KPNB1, KPNA2, KRT1, LAMA4, LAMA5, LAMB1, LAMB2, LAMC1, LBP, LCK, LDLR,
LEP, LEPR, LIG1, LIM2, LIMS1, LLGL1, LMO2, LOXL2, LSS, LUM, LYN, LYZ, TACSTD2, MAD2L1, SMAD1, SMAD6, MAG, MAGEA2, MAGEA6, MAOA, MAP1B, MAS1, MBD1, MBL2, MBP,
MCAM, MCM3, MCM6, MCM7, ME1, MEF2C, MEFV, MAP3K1, RAB8A, MEOX2, MELTF, MGAT1, MGAT5, CIITA, CD99, MITF, MME, MMP13, MMP15, MMP16, MOV10, MPG, MPI, MPZ, MRE11,
MYO1B, MSR1, MST1, MT1A, MT1B, MT1F, MT1G, MT1H, MT1M, MT1L, MT1X, MT-CO1, MTNR1A, TRIM37, MMUT, MUTYH, MVD, MX1, MYBL2, MYH10, MYL2, NAP1L1, NCF2, SEPTIN2, NEO1,
NFATC3, NFATC4, NFIB, NFIL3, NFIX, NHS, NINJ2, NOP2, NPY, NOVA2, NPM1, NPPC, NTF3, NTS, ODC1, OPCML, TNFRSF11B, OPRD1, OPRK1, OXCT1, P2RX4, P2RY1, FURIN, PCSK6, PAH,
SERPINB2, PAK1, PAM, PRKN, PAWR, PCBD1, PCSK1, CDK16, PDE4C, PDK3, PDK4, PF4, PFN1, ABCB4, PHB1, PHEX, PIK3C2B, PKD1, PKP2, PLA2G5, PLAT, PLCL1, PLCG1, PLD2, PLEK,
PLP1, PLTP, PMP22, PMS1, PNLIP, POLB, POMC, PON1, POR, POU3F3, MED1, PTPA, PPP5C, PREP, SRGN, PRKACG, PRKCD, PRKCE, PRKG2, MAPK7, MAP2K2, MAP2K3, PRL, PROP1, LGMN,
PRSS8, KLK6, PSD, PSMB8, PSMD10, PTCH1, PTH, PTGS1, PTPN9, PTPRA, PTPRC, PTPRF, PTPRJ, RAB2A, RAB3A, RAB3B, RAB6A, RAC2, RAC3, RAD51B, MOK, RAD52, RANGAP1, RAP1B, RAP2B,
PLAAT4, RASA1, KDM5A, RBBP5, RBBP6, RBP1, REN, DPF2, REV3L, RGS3, RGS4, RMRP, RNASE3, RNF5, ABCE1, RORA, RORB, RPA3, RPL11, RPL34, RPS6, RPS6KA1, RPS6KA3, RPS6KB1, RPS15,
RRM1, RRM2, RYK, RYR3, SORT1, S100A11, S100A13, SAA4, TSPAN31, SCN8A, SCNN1D, CCL18, CXCL11, XCL1, CX3CL1, SDHC, SDHD, SEL1L, MAP2K4, SFRP2, SFRP4, SRSF1, SRSF3, TRA2B, SGK1,
SH3GL3, SHBG, SHOX2, SIAH1, ST8SIA1, SIX3, SKI, SLAMF1, SLC1A2, SLC1A3, SLC2A3, SLC2A5, SLC9A5, SLC18A1, SLIT1, SMARCA2, SMARCB1, SMPD1, SNRNP70, SOD2, SOS1, SOX1, SOX5, SP3, SPI1,
SPOCK1, SRC, SRD5A1, SRI, SREBF2, ITPRID2, SSRP1, ST2, ST13, ST14, STAR, STAT2, STIM1, STK4, SULT1A1, VAMP7, TACR1, TAL1, TAP1, TBX1, VPS72, PRDX2, TEAD1, TERF1, TFF3,
TIMP3, NKX2-1, TKT, TSPAN8, TM7SF2, TMSB4X, TNFAIP2, TP53BP1, TPD52, TPD52L2, TPI1, TPM1, CRISP2, NR2C2, HSP90B1, TRAF1, TRAF2, TRAF3, TRPC5, TSC2, TTK, TTR, TNFSF4, TXNRD1, U2AF1,
UBE2I, SUMO1, UCHL1, UGP2, UQCRC2, USF1, UTRN, VASP, VCAM1, VCL, VDAC2, VIP, VRK1, VSNL1, VTN, WEE1, WNT2, WNT11, WNT2B, WRN, ZNF143, RNF112, ZNF217, ZYX, PRDM2,
DNALI1, DAP3, NELFE, TFEB, NTT, TUSC3, PSCA, MLLT10, CSRP3, KMT2D, CDK2AP1, PWAR5, ANP32A, CDR3, TAM, GATD3, BAS, DVL1P1, USP9X, SMC1A, TKTL1, H4C9, BAP1, CDC45, FZD4,
H2AC18, H2AC20, H3C1, H3C4, H3C3, H3C6, H3C11, H3C8, H3C12, H3C10, H4C1, H4C4, H4C6, H4C12, H4C11, H4C3, H4C8, H4C2, H4C5, H4C13, H4C14, HYAL3, MAD1L1, SPARCL1, SPOP,
TAGLN2, SNHG3, CAVIN2, RAD54L, DYRK2, CUL1, SMARCA5, GPR65, SEMA7A, CDK10, CASK, PLA2G4C, KLF7, NCOA1, PDE5A, EIF3A, EIF3C, EIF3D, EIF3I, VAMP8, HYAL2, RIPK2, TNFRSF6B, RIOK3, DLK1,
SUCLG1, CES2, CFLAR, APLN, PER3, MTMR3, CCNA1, TIMELESS, MBD4, BTRC, H3C7, WASL, PLOD3, HAP1, MAP3K14, SOCS3, PRC1, SYT7, ANGPTL1, DNAJA3, SLC16A4, SLC16A3, PDLIM1, CCNB2, EBAG9,
OSMR, ARHGEF2, SLC16A7, NOG, NUMBL, AIMP1, STK17A, GPR37L1, S1PR2, ASIC3, NREP, B4GALT5, NRXN3, ADIPOQ, TSIX, RECQL4, ZRANB2, DDX23, ZNF264, NCR1, GSTO1, AIM2, FHL5, ARHGEF6, ROCK2,
MAPK8IP1, MAGED1, ADAMTS1, GAL3ST1, LITAF, GOSR1, BAG3, BCAR1, BABAM2, SOX13, APOBEC3B, WTAP, AKAP12, SH3PXD2A, MDC1, PHF14, KDM4A, UBE3C, ULK2, HERPUD1, NOS1AP, DCAF1, SLK, KMT2B, PCLAF,
CKAP5, SPOCK2, ARHGEF11, TRIM14, SEC24D, TLK1, TOX4, SNAP91, UBAP2L, MRC2, P2RY14, WDR1, USP15, TNFSF15, HNRNPDL, ZBTB33, CHAF1A, SAE1, ABCC5, DNM1L, PPIF, RAD50, ARL4A, OPTN, BCAP31,
CEBPZ, ATP6AP2, WASF2, TNK2, TRIB1, SPRY1, ABCC4, CDK2AP2, APC2, DLEU1, CCNO, HMG20B, KLF2, IRF9, TUBB3, PIAS3, CPQ, RBM14, IFI30, C1D, HAX1, GPNMB, MAD2L2, MERTK, SLC30A9,
HOXB13, VAT1, STK25, SEMA4B, RNASEH2A, HTATIP2, SPTLC1, SLC35A1, SLC34A2, MRPL28, CCT4, SMC2, PDLIM5, TXNIP, RAD51AP1, NPRL2, IGF2BP2, CELF1, CELF2, EBP, CCT8, USP39, CERS1, NFAT5, TCFL5,
PLK4, CHL1, GIPC1, TRAF3IP2, PGRMC1, RAB10, MALT1, BRD8, STIP1, CKAP4, KCNQ1OT1, COPS5, METAP2, SLC38A3, SLC27A2, KIF2C, DSTN, TENT4A, WWP1, WWP2, RAPGEF4, TPPP, TRIOBP, ESM1, ADAMTS8,
ADAMTS5, RPP14, PTPRT, HHLA2, SOX21, FSTL1, PTENP1, TP53TG1, TREX1, VSIG4, ACOT7, PDAP1, TUSC2, OIP5, COPG1, PHLDA1, CPEB3, CILK1, FNDC3A, CD93, ATF6, RAB18, ELL2, RAB21, MYT1L,
PDXDC1, ZNF423, KIF1B, IQSEC2, TOGARAM1, LARP4B, ACSBG1, JMJD6, PLCB1, ARC, PHLPP1, ICOSLG, NEDD4L, COTL1, ZFPM2, NOMO1, SLC44A1, TRAM1, TNFRSF13B, DAAM2, KCTD2, ZNF281, PSD4, WBP2, PATZ1,
AMACR, CLEC5A, DAPK2, RAB38, POTEH, RASGRP3, QPCT, BAMBI, PRDX5, BRMS1, PRKD2, RPL36, MPC2, LETMD1, ZDHHC5, CLIC4, SYF2, RWDD3, KANK2, CNTNAP2, DNM3, PRPF31, SERBP1, FBXO8, CKAP2,
SNORD47, RANBP6, HBP1, MLH3, ZBTB32, NOX1, LAT, EIF2AK1, INTU, GLS2, BHLHE22, EIF3K, UBE2S, POLL, SGSM3, POLM, TRIB2, LAMTOR2, MRPL42, HIPK2, CPS1-IT1, LINC00339, NXT1, SAP30BP, BRD7,
UHRF1, TMOD4, CARD10, REPIN1, MYL11, TRA2A, HOOK2, RMC1, A1CF, BICRA, ERVW-1, EHD3, STOML2, NOX4, MBL3P, PCA3, TRAT1, STMN3, TMED5, FIS1, UBXN1, PLEKHA8P1, GAL, ADIPOR1, SH3GLB1,
RMDN1, GOLGA7, IRAK4, PLEKHO1, HERC5, CPA4, NUSAP1, NT5C3A, GOLM1, TLR7, SLC22A17, PHF21A, TAOK3, ANGPT4, CRLF3, POLK, ISYNA1, SIRT7, IL23A, KLF13, SF3B6, PPIL1, RASD1, STYXL1, GINS2,
TPPP3, RAB23, CMPK1, GALNT7, IL17D, SHC3, TPCN1, DCUN1D1, NANS, TREM2, RIN2, DDIT4, IL17RD, TRIM44, DYM, SAMD9, ANKRD49, PGPEP1, EPS8L1, BCOR, CASZ1, ELOVL2, MKS1, FOCAD, CMTM6,
SDHAF2, PINX1, MCUB, PID1, EPN3, TMEM45A, ANO1, AGGF1, PIWIL2, HEATR1, APPL2, STEAP3, IMP3, LAPTM4B, STYK1, LGR4, HES6, SAGE1, ASIC4, ENOSF1, TENT5A, SLC39A4, DEPDC1, CHD7, SYBU,
WDR11, HHAT, AGK, PRR11, CACNA2D3, ADCY10, UBAP2, CPAP, ACSS2, SULF2, SLC50A1, PCDHGA11, TEX11, GSDMC, LRRC8A, MMP26, DIABLO, SLAMF8, LGALS14, SEMA3G, CA10, PMEPA1, LHX9, SLC17A7, PNPLA2,
GOPC, RTN4, SMURF1, VANGL2, TTYH1, SCYL1, PLEKHG5, REXO1, MTA3, GPR158, RPTOR, SEMA6A, PCDH10, CFAP97, TSHZ3, KIAA1549, SCUBE2, GATAD1, PTBP2, SRPRB, ENOPH1, NLRC4, KMT2C, PRDM13, TRPV4,
PBOV1, TGIF2, PROK2, PIEZO2, HEATR6, ERVK-6, PRSS22, SAMSN1, SMOC1, TNMD, NOD2, ARHGEF28, FBRS, NSD1, COP1, ARHGAP9, SIL1, CDH22, TMPRSS3, NIBAN2, BCL11B, NT5DC2, NDRG4, CDK15, NBEAL1,
RTN4R, WNK2, DUSP26, RHPN1-AS1, CUEDC2, LINC01260, GGCT, AHNAK, TRPM8, CHAC1, DERL1, BRCC3, FSD1, IRX1, BHLHE41, NKAP, CHPF, TCTN1, HMBOX1, RNASEH2B, TIPE2, MCPH1, DYNC2H1, CENPU, RIOX1,
SUV39H2, LIN28A, ADGB, GEMIN7, CAMKMT, LINC00115, GGNBP2, C10orf88, WWC2, NAA25, FBXL18, CTC1, FHOD3, ORAI2, TRIM45, SPHKAP, PDCD1LG2, CMIP, ZNF436, CLPTM1L, NDEL1, TRIM8, KAZALD1, MAP1LC3B, NUAK2,
SPRY4, ST6GALNAC5, MED25, DDX59, RASSF5, SOX7, JAM3, FERMT3, KLF16, FSD1L, RAB34, RASSF4, REG4, MAGT1, USP44, PCBD2, KAT8, USP48, ZDHHC18, RPAIN, BTBD10, ING5, AKT1S1, CARD11, MAP3K21,
PHYHIPL, MEGF10, ACRBP, SNORD35B, ZGPAT, SPZ1, ADGRE3, KDM2B, PPP1R9B, LNX1, PLEKHA8, AFAP1-AS1, PCGF1, ATG4C, AJUBA, ATG4D, RBM17, SNORD14C, SNORD14D, SNORD14E, RHPN2, ZIC5, UNC5A, STARD13, LINC00473,
SPOCD1, PCED1B, NLRP12, NAF1, NAPRT, ST7-AS1, ORMDL3, EGLN2, SLC46A1, SLC52A3, SACK1F, LINC00313, MCM3AP-AS1, LACTB, CYGB, ATG4A, RAB42, UHRF2, KIR3DL3, IL22RA2, LRG1, AGAP2, THEM4, ANTXR2, PRAP1,
IKBIP, H4C16, LGMNP1, JDP2, TSACC, CMPK2, TMEM18, FAM168B, ZFP42, VPS37A, TMEM71, PASD1, UPRT, GAB3, S100A16, ZBTB46, DYNLL2, MIB2, OR2AG1, E2F7, CEP128, LINC00052, TTBK2, LINC00526, DIRAS1,
RMDN2, DTX3L, PAQR3, TMEM167A, LINC00689, PEBP4, FMR1NB, SLC5A8, SLFN5, ZNF296, LGI4, CITED4, PAQR7, SGMS2, DACT2, ANO6, MLKL, CADM4, TET3, SLC39A11, PAXIP1-DT, PRSS55, CCNY, SKA1, MARCHF8,
RICTOR, CADM2, ZDHHC23, TAC4, MCOLN2, SYT14, PTF1A, SHPRH, SVIP, SGMS1, ASPM, CYP4X1, HCA1, LINC00515, H19, CXCL17, EMC10, RSPO1, ZNF326, LINC00319, STPG4, TUSC7, SLC9A9, DLX6-AS1, SCAI,
PAXX, FAM133A, LIN9, TRIM59, CELIAC2, CHSY3, GPIHBP1, RAB43, ACTBL2, SOX2-OT, SKA2, PRAC2, ASPG, LHFPL3, USP17L2, LINC00320, KMT5A, HES5, TRABD2B, FEZF1, USP17L9P, LINC00511, ZNF407-AS1, HAGLR, CASC15,
GASAL1, FAM224A, HAPLN4, WDFY3-AS2, MIRLET7C, MIRLET7E, MIRLET7G, MIR100, MIR128-1, MIR154, MIR181B1, MIR190A, MIR196A2, MIR197, MIR199A1, MIR199A2, MIR19B1, MIR212, MIR217, MIR218-2, MIR28, MIR29B1, MIR29B2, MIR29C, MIR302A,
MIR34B, TNFSF12-TNFSF13, MIAT, POTEKP, LOC441204, MIR302B, MIR302C, MIR323A, MIR330, MIR376C, MIR370, MIR196B, CISD2, MIR379, MIR422A, MIR425, RGMB-AS1, DUXAP8, SAMD12-AS1, H4C15, MIR362, MIR409, MIR488, MIR202, MIR432,
MIR496, MIR520A, MIR520B, MIR520C, MIR517A, MIR519D, MIR520D, MIR527, MIR499A, MIR501, MIR503, MIR506, MIR508, MIR509-1, ZFAT-AS1, LINC00589, MIR483, MIR484, MIR486-1, MIR455, POTEM, CERNA2, FLVCR1-DT, MT1IP, RASSF10,
MNX1-AS1, RAET1K, SCFV, H3P38, MIR487B, MIR542, MIR411, MIR532, MIR548C, MIR564, MIR576, MIR577, MIR593, MIR596, MIR603, MIR605, MIR608, MIR610, MIR616, MIR625, MIR628, MIR630, MIR646, MIG7, H2AC19,
MIR654, MIR656, MIR663A, LINC00460, LOC728196, USP17L24, USP17L25, USP17L26, USP17L27, USP17L28, USP17L29, USP17L30, NAIPP2, NBAT1, LOC730100, SNHG9, MIR671, MIR767, MIR769, MIR766, MIR300, MIR744, MIR873, MIR301B, MIR708,
MIR543, MIR760, EGOT, IQANK1, C20orf181, MATN1-AS1, UBE2CP3, AGAP2-AS1, RAB6C-AS1, HOXA-AS3, MIR1224, MFT2, TPT1-AS1, PCED1B-AS1, CASC11, TMEM238L, MIR1468, MIR1265, MIR1287, MIR1249, MIR1205, MIR1825, MIR1271, MIR1202, MIR1290,
FTX, MIR2276, MIR3148, MIR4295, MIR3175, MIR4262, LINC00673, MIR3908, CARD8-AS1, MAGI2-AS3, LINC00645, LUCAT1, LINC01503, MIR210HG, LINC01426, CBR3-AS1, PXN-AS1, HOXD-AS2, PWAR6, TUNAR, MELTF-AS1, ADAMTS9-AS2, PSMB8-AS1, LOC100507703, RBM14-RBM4,
BCL2L2-PABPN1, RAB4B-EGLN2, MIR4731, MIR499B, MIR4500, MIR1587, MIR4493, MIR4775, MIR4518, ERVK-20, MIR4725, LINC01023, PCAT1, MIR5582, HOXA10-AS, HOXC-AS2, HOXC13-AS, LINC-ROR, FOXD3-AS1, LSINCT5, CASC9, LINC01494, TRPM2-AS, LINC01198, UBE2R2-AS1,
LNCNEF, MIR6165, MIR6743, MIR6852, MIR6807, GATD3B, SAILR, TP53COR1, CCND2-AS1, SNHG14, LINC02210-CRHR1, FOXD1-AS1, CST12P, MDC1-AS1, MIR3142HG, H3P14, CNE-2, PSMD6-AS1, MNS16A, LNCRNA-ATB, H3P9, H3P8, H3P24, H3P29

Disease: Glioma
UMLS: C0017638
